peptidyl-proline hydroxylation to 4-hydroxy-L-proline
Rattus norvegicus, Gene Ontology annotations

The modification of peptidyl-proline to form 4-hydroxy-L-proline; catalyzed by procollagen-proline,2-oxoglutarate-4-dioxygenase.

Identifier: GO:0018401
Parent terms: is a modified amino acid metabolic process; is a peptidyl-proline hydroxylation; is a non-proteinogenic amino acid metabolic process
Aspect: biological process
Evidence codes: IDA direct assay

Genes annotated directly (1):
- Egln2 (egl-9 family hypoxia-inducible factor 2): involved in, IDA PMID:15925519
